Gene list: megakaryocyte development
Species: Danio rerio
Database: FishEnrichr library Phenotype GeneRIF Predicted zscore
Set type: genes predicted for the term from their co-expression with genes already linked to it

Genes (59):
- adgrg1 (adhesion G protein-coupled receptor G1)
- adora2aa (adenosine A2a receptor a)
- aicda (activation induced cytidine deaminase)
- apln (apelin)
- atoh1a (atonal bHLH transcription factor 1a)
- atp2b1a (ATPase plasma membrane Ca2+ transporting 1a)
- blvrb (biliverdin reductase B)
- ccn2a (cellular communication network factor 2a)
- cib2 (calcium and integrin binding family member 2)
- csrnp1a (cysteine and serine rich nuclear protein 1a)
- dysf (dysferlin, limb girdle muscular dystrophy 2B (autosomal recessive))
- fam53b (family with sequence similarity 53 member B)
- fgf10a (fibroblast growth factor 10a)
- fgf10b (fibroblast growth factor 10b)
- fgf23 (fibroblast growth factor 23)
- fgf5 (fibroblast growth factor 5)
- fli1 (Fli-1 proto-oncogene, ETS transcription factor)
- gata1a (GATA binding protein 1a)
- gdnfa (glial cell derived neurotrophic factor a)
- gfi1b (growth factor independent 1B transcriptional repressor)
- hsf4 (heat shock transcription factor 4)
- ifng1r (interferon gamma related)
- ilk (integrin linked kinase)
- itga2b (integrin subunit alpha 2b)
- jak2a (Janus kinase 2a)
- kcng4b (potassium voltage-gated channel modifier subfamily G member 4b)
- kdm6bb (lysine demethylase 6B b)
- ldb2a (LIM domain binding 2a)
- lmo2 (LIM domain only 2 (rhombotin-like 1))
- lpp (LIM domain containing preferred translocation partner in lipoma)
- mcc (MCC regulator of WNT signaling pathway)
- mef2aa (myocyte enhancer factor 2aa)
- meis1b (Meis homeobox 1 b)
- mmachc (metabolism of cobalamin associated C)
- mtf1 (metal-regulatory transcription factor 1)
- myb (MYB proto-oncogene, transcription factor)
- myh11a (myosin, heavy chain 11a, smooth muscle)
- myo6b (myosin VIb)
- nr5a1a (nuclear receptor subfamily 5, group A, member 1a)
- nr5a2 (nuclear receptor subfamily 5, group A, member 2)
- otol1a (otolin 1a)
- pax2a (paired box 2a)
- pcsk5a (proprotein convertase subtilisin/kexin type 5a)
- pth4 (parathyroid hormone 4)
- rap1b (RAP1B, member of RAS oncogene family)
- rbm24a (RNA binding motif protein 24a)
- rxfp1 (relaxin family peptide receptor 1)
- s100s (S100 calcium binding protein S)
- sele (selectin E)
- slc17a8 (solute carrier family 17 member 8)
- spns2 (SPNS lysolipid transporter 2, sphingosine-1-phosphate)
- tafazzin (tafazzin, phospholipid-lysophospholipid transacylase)
- tal1 (T-cell acute lymphocytic leukemia 1)
- tgfb1b (transforming growth factor, beta 1b)
- tmc1 (transmembrane channel-like 1)
- tmc2a (transmembrane channel-like 2a)
- tnni1a (troponin I type 1a (skeletal, slow))
- vegfc (vascular endothelial growth factor c)
- zfpm1 (zinc finger protein, FOG family member 1)
